# positive regulation of anaphase-promoting complex-dependent catabolic process

Organism: Caenorhabditis elegans
Source: Gene Ontology annotations
Aspect: biological process
Evidence codes: IBA biological aspect of ancestor

Any process that activates or increases the frequency, rate or extent of anaphase-promoting complex-dependent catabolic process.

Genes annotated directly (2):
- fzr-1 (Fizzy-related protein homolog): involved in, IBA
- fzy-1 (WD repeat-containing protein fzy-1): involved in, IBA

Identifier: GO:1905786
Parent terms: is a positive regulation of proteasomal ubiquitin-dependent protein catabolic process; is a regulation of anaphase-promoting complex-dependent catabolic process
Regulates: positively regulates anaphase-promoting complex-dependent catabolic process
